Disease: Dehydration
Species: Mus musculus
Database: Rat Genome Database disease ontology annotations
Description: The condition that results from excessive loss of water from a living organism.
Identifier: DOID:9007993
Synonyms: Water Stress
Parent terms: is a Water-Electrolyte Imbalance; is a Pathologic Processes
Evidence codes: IMP mutant phenotype; ISO sequence orthology

Genes annotated directly (18):
- P2ry2 (purinergic receptor P2Y, G-protein coupled 2): ISO PMID:15687250
- Cyp11b2 (cytochrome P450, family 11, subfamily b, polypeptide 2): ISO from ClinVar PMID:12788848
- Npy1r (neuropeptide Y receptor Y1): ISO PMID:16728491
- Cacna1a (calcium channel, voltage-dependent, P/Q type, alpha 1A subunit): ISO from ClinVar PMID:25741868
- Ywhaz (tyrosine 3-monooxygenase/tryptophan 5-monooxygenase activation protein, zeta polypeptide): ISO PMID:17927670
- Cftr (CF transmembrane conductance regulator): ISO from ClinVar PMID:1284541
- Oxt (oxytocin): ISO PMID:17393298
- Dmd (dystrophin, muscular dystrophy): ISO PMID:9858364
- Pcsk1n (proprotein convertase subtilisin/kexin type 1 inhibitor): ISO PMID:17412804
- Nos1 (nitric oxide synthase 1, neuronal): ISO PMID:16052497
- Pcsk1 (proprotein convertase subtilisin/kexin type 1): ISO PMID:12411741
- Hap1 (huntingtin-associated protein 1): IMP PMID:11971876
- Ivd (isovaleryl coenzyme A dehydrogenase): ISO from ClinVar PMID:25741868
- Avp (arginine vasopressin): ISO PMID:17393298; ISO from CTD PMID:2554359
- Pdia3 (protein disulfide isomerase associated 3): ISO PMID:17412804
- Atp6v0a4 (ATPase, H+ transporting, lysosomal V0 subunit A4): ISO from ClinVar PMID:12414817
- Tsc1 (TSC complex subunit 1): ISO from ClinVar PMID:25741868
- Cyp21a1 (cytochrome P450, family 21, subfamily a, polypeptide 1): ISO from ClinVar PMID:25741868
